Organism: Caenorhabditis elegans
Source: WormEnrichr library GO Biological Process GeneRIF Predicted zscore
Set type: genes predicted for the term from their co-expression with genes already linked to it

Genes (200):
aex-3, agr-1, ags-3, alg-1, apl-1, asd-2, atf-2, atf-6, B0286.1, B0353.1, bam-2, bath-38, bed-2, C02B10.3, C05A9.2, C05E11.3, C16H3.3, C17H11.6, C29H12.6, C32D5.7, C33D9.6, C34F6.9, C35E7.4, casc-3, ceh-20,
ceh-34, ceh-48, ceh-58, ceh-6, cey-1, chts-1, cki-1, clc-5, clc-7, cst-1, ctn-1, cwn-2, daf-19, dct-1, ddr-2, dep-1, dhcr-7, din-1, dlg-1, dmd-7, dpy-21, dsh-1, dyf-7, eat-16, efn-2,
egl-30, elt-3, elt-6, epc-1, epn-1, eva-1, exc-4, F07C6.4, F11D5.1, F14B4.1, F20C5.6, F26F12.3, F33G12.6, F35D2.3, F38B6.6, F47G4.4, F52G3.1, F53B3.5, F53C3.3, F54E4.3, F57A8.1, F57G12.1, F58H1.5, F59C12.3, faxc-1,
fbxo-11.2, fkb-7, flcn-1, flh-2, fox-1, frm-2, ftt-2, gldi-4, goa-1, grdn-1, grk-1, ham-2, hhat-2, his-71, hlh-30, hmr-1, hpk-1, ifa-3, iff-2, irx-1, jmjd-3.1, K01A2.4, K09F5.6, kal-1, ldb-1,
let-526, let-60, let-607, lin-17, lin-33, lin-39, lin-59, lin-66, lit-1, lrch-1, M02E1.1, M03D4.4, madd-2, magu-2, magu-4, marc-4, mbk-2, mec-6, mec-8, mig-10, mig-15, miz-1, ncam-1, ncx-3, nex-4,
nhr-4, nhr-49, nlr-1, nmtn-1, nra-3, nsy-4, obr-3, pab-2, pat-9, pha-4, plx-2, pptr-1, pqn-53, prkl-1, pros-1, ptp-3, ptr-5, R03H10.2, R04E5.8, R148.5, rabr-1, rgs-1, rhgf-2, rsbp-1, sax-3,
scd-1, sdn-1, sem-4, set-19, smp-1, snf-1, somi-1, spc-1, sup-12, sup-37, syd-2, syd-9, syg-2, sym-2, T02E9.5, T14B1.1, T19C3.4, T23F11.4, T28F4.1, tbx-2, tlp-1, toca-1, tsp-17, tsp-20, ttbk-7,
ttx-1, ttyh-1, ugt-50, unc-115, unc-129, unc-6, unc-62, unc-70, unc-83, vab-3, vab-9, W03G11.4, W06H8.6, wrk-1, Y119C1B.10, Y43F8C.3, Y50E8A.5, Y54G11A.9, Y67D8C.9, zag-1, ZC443.3, zfp-1, zig-10, ZK287.1, ZK484.3

Gene list: positive regulation of DNA biosynthetic process (GO:2000573)
